Gene list: GOBP_BLASTOCYST_DEVELOPMENT
Species: Homo sapiens
Database: MSigDB 2026.2.Hs, GO biological process
Description: blastocyst development
Exact source: GO:0001824

Members (21):
ACVR1C ZPR1 ZP3 NPM2 HORMAD1 CNOT3 SRF NR5A2 FURIN TET1 IGF1 HOPX CNOT2 WDR74 POU5F1 NBN PRICKLE2 HAND1 TFAP2C NASP CNOT1
